Organism: Homo sapiens
Source: ChEA3 tissue library, pancreas
Content: genes co-expressed with the factor in samples of this tissue

Co-expressed genes (300):
FBXL19, POLRMT, BRAT1, MIER2, TNRC18, CASKIN2, FAAP100, ZNF282, PRR12, LRFN4, LMF2, MAP3K11, RFX1, CAPN10, ERF, ARHGAP39, SCRIB, MED25, XYLT2, DMWD, BTBD2, LZTS2, HSF1, INTS1, PIGQ,
REXO1, FBXO46, DGKQ, INPPL1, KMT2B, CARD10, SF3A2, WDR24, INPP5E, CLCN7, ZDHHC8, PACS2, RFNG, LAMB2, ZNF865, TRABD, ZNF444, SLC26A1, CTDSP1, RNF31, SLC12A4, SAMD10, FBF1, DHX34, SLC2A4RG,
ANAPC2, PLD2, WDR81, RP11-1212A22.1, STK25, NDOR1, SNAPC4, OSBPL5, MTA1, SCAMP4, CAPN15, BRF1, PKD1P6, NLRX1, TRMT2A, NRBP2, RHOT2, PFKL, SBF1, TBC1D10B, OGFR, PLXNB2, HGS, NCKAP5L, LRRC14,
SAMD1, NFKB2, PLEKHH3, UBALD1, ATXN2L, E4F1, XRCC3, ZNF219, SYMPK, SBNO2, TEPSIN, TRIM11, BICRA, SSH3, DVL1, FZR1, DCAF15, ANKRD9, SCAF1, LAMA5, C1orf159, ZNF205, MBD3, TSC2, ALDH16A1,
DDX51, RNPEPL1, ZNF213, ATG2A, DENND4B, SPATA20, MIGA2, CIC, RAB40C, CACTIN, ZNF574, KLHL17, EML3, PIP5K1C, PKD1P1, TRIOBP, CSNK1G2, HDAC10, ADAMTSL5, ZNF579, LIME1, FLYWCH1, TOP3B, SCNN1D, GRK2,
TMEM259, KMT5C, ZMIZ2, ACTMAP, BOK, PHRF1, PIDD1, MAP2K7, ALG12, ZNF768, EPN1, TELO2, WDR90, ABCC10, STK11, MED15, SLC26A6, BCAR1, SH2B1, CEP131, FASTK, SLC75A1, AGRN, MIB2, ATP13A1,
CTBP1, TEAD3, EVI5L, PCED1A, MIIP, CCDC9, MOV10, EDC4, CNOT12, ARHGEF16, PML, NCOR2, INTS11, SEMA4C, LRSAM1, RP4-583P15.15, EME2, UNKL, ARHGAP33, TTYH3, SPNS1, TCIRG1, SHROOM1, ZGPAT, ABHD17A,
ZNF598, TEKTIP1, AGAP3, GSDMD, PRR5, NEURL4, DOCK6, ZNF646, SHARPIN, DUS1L, RAB43, HDAC7, UCKL1, NPEPL1, PPP1R16A, NUMA1, THBS3, CACNB3, TAFAZZIN, ANO8, RHBDF1, NCLN, LZTR1, PTPN23, MUS81,
TUBGCP6, ZFP41, SH3GLB2, ZNF316, DNASE1L2, SRC, RHBDF2, DMPK, AP5B1, SIRT7, CEP170B, ADAMTS13, LCAT, ARFGAP1, USP21, PNPLA2, PPP1R12C, SLC12A9, LRRC56, CPTP, INF2, STK11IP, WBP1, ZNF517, TRMT61A,
ZNF335, PRICKLE3, SIPA1, AXIN1, UNC93B1, NECAB3, XAB2, LRRC45, ZFTRAF1, ZNF784, KIF7, SLC8B1, PARP3, FBXL6, TONSL, MAP1S, ENGASE, SLC38A7, NELFA, PLPP2, EHMT2, NOTCH1, SLC4A2, ZC3H3, ZNF526,
MOGS, SACK1H, CYBC1, ZC3H4, PIEZO1, ACBD4, FBRS, TPRN, NELFB, FKBP8, POLM, LTBP4, ARHGEF17, SIRT6, GLI4, AP2A1, IFT140, CPSF1, ZNF276, RNF44, SPPL2B, PGAP6, TRIM47, SELENOO, FRS3,
MED24, TAOK2, ARHGAP27, RTEL1-TNFRSF6B, APBA3, LIMK1, EGLN2, CICP14, TMEM94, TUT1, PPAN-P2RY11, FHOD1, SGSH, PHLDB1, MLLT1, ZYX, SIN3B, TNK2, IDUA, TBL3, NAB2, BOP1, MROH1, SLC67A1, RABEP2

Transcription factor: SIX5 (SIX homeobox 5)
